Organism: Drosophila melanogaster
Source: Gene Ontology annotations
Aspect: biological process
Evidence codes: IEA electronic annotation

Genes annotated directly (1):
- spn-A (spindle A): involved in, IEA

GO term: mitotic recombination-dependent replication fork processing
Replication fork processing that includes recombination between DNA near the arrested fork and homologous sequences. Proteins involved in homologous recombination are required for replication restart.
Identifier: GO:1990426
Synonyms: homologous recombination-dependent replication fork processing; mitotic recombination involved in collapsed replication fork processing; mitotic recombination involved in recovery from replication fork arrest; mitotic recombination involved in recovery from replication fork stalling
Parent terms: is a replication fork processing; is a mitotic DNA replication maintenance of fidelity
